Organism: Macaca mulatta
Source: Gene Ontology annotations
Aspect: biological process
Evidence codes: IBA biological aspect of ancestor; IEA electronic annotation

Genes annotated directly (1):
- CARNS1: involved in, IEA; IBA

GO term: carnosine biosynthetic process
The chemical reactions and pathways resulting in the formation of the dipeptide beta-alanyl-L-histidine (carnosine).
Identifier: GO:0035499
Synonyms: carnosine anabolism; carnosine biosynthesis; carnosine formation; carnosine synthesis
Parent terms: is a amino acid biosynthetic process; is a carnosine metabolic process; is a carboxylic acid biosynthetic process
